Term: Melnick-Needles syndrome
Species: Homo sapiens
Database: DISEASES (Jensen lab), knowledge channel; confidence from 1 to 5
Description: An otopalatodigital syndrome spectrum disorder characterized by short stature, facial dysmorphism, osseous abnormalities involving the majority of the axial and appendicular skeleton resulting in impaired speech and masticatory problems that has material basis in heterozygous or hemizygous mutation in the FLNA gene on chromosome Xq28.
Identifier: DOID:0111788
Synonyms: Melnick Needles Osteodysplasty; MNS; Osteodysplasty of Melnick and Needles
Parent terms: is a X-linked monogenic disease; is a otopalatodigital syndrome spectrum disorder

Genes annotated directly (1):
- FLNA (filamin A): confidence 5, MedlinePlus
